Organism: Homo sapiens
Source: miEAA, NPInter mature

microRNAs (15):
- hsa-miR-129-5p
- hsa-miR-5195-3p
- hsa-miR-3666
- hsa-miR-199a-5p
- hsa-miR-301a-3p
- hsa-miR-152-3p
- hsa-miR-130b-3p
- hsa-miR-335-3p
- hsa-miR-130a-3p
- hsa-miR-4295
- hsa-miR-301b-3p
- hsa-miR-205-5p
- hsa-miR-199b-5p
- hsa-miR-454-3p
- hsa-miR-145-3p

microRNA set: RP11-539L10.2
